# GO0048617 embryonic foregut morphogenesis

Organism: Homo sapiens
Source: miEAA, miRWalk GO mature

microRNAs (34):
hsa-miR-215-5p, hsa-miR-193b-3p, hsa-miR-221-3p, hsa-miR-132-3p, hsa-miR-200b-3p, hsa-miR-140-3p, hsa-miR-34a-5p, hsa-miR-103a-3p, hsa-miR-200a-3p, hsa-miR-214-3p, hsa-miR-124-3p, hsa-miR-186-5p, hsa-miR-652-3p, hsa-miR-324-5p, hsa-miR-128-3p, hsa-miR-17-5p, hsa-miR-155-5p, hsa-miR-484, hsa-miR-532-3p, hsa-miR-142-3p, hsa-miR-192-5p, hsa-miR-1226-3p, hsa-miR-27a-3p, hsa-miR-18a-5p, hsa-miR-331-3p,
hsa-miR-101-3p, hsa-miR-30a-5p, hsa-miR-335-5p, hsa-miR-1-3p, hsa-miR-194-5p, hsa-miR-744-5p, hsa-miR-141-3p, hsa-miR-200c-3p, hsa-miR-18b-5p
